Set: blastocyst development
Species: Homo sapiens
Database: Harmonizome dataset GO Biological Process Annotations 2015
Description: The process whose specific outcome is the progression of the blastocyst over time, from its formation to the mature structure. The mammalian blastocyst is a hollow ball of cells containing two cell types, the inner cell mass and the trophectoderm. (Gene Ontology, GO_0001824)
Link: http://amigo.geneontology.org/amigo/term/GO:0001824
Set type: biological process

Genes (18):
HAND1, CAPN2, POU5F1, TGFBR1, NEK2, THOC5, MED21, SPIC, TGFBR3, PSMC4, PSMC3, DAD1, ETV2, ELF3, HORMAD1, XAB2, G2E3, NASP
